Organism: Homo sapiens
Source: Probes & Drugs

Targets (6):
- CTDSP1 (CTD small phosphatase 1): biochemical pActivity 5.07
- KMT2A (lysine methyltransferase 2A): biochemical pActivity 4.65
- MEN1 (menin 1): biochemical pActivity 4.65
- RAB9A (RAB9A, member RAS oncogene family): biochemical pActivity 5.45
- RORC (RAR related orphan receptor C): biochemical pActivity 5.0
- TDP1 (tyrosyl-DNA phosphodiesterase 1): biochemical pActivity 5.05

Compound: MMV665935
